GO term: regulation of dauer larval development
Species: Caenorhabditis elegans
Database: Gene Ontology annotations
Description: Any process that modulates the rate, frequency, or extent of dauer larval development, the process whose specific outcome is the progression of the dauer larva over time, through the facultative diapause of the dauer (enduring) larval stage, with specialized traits adapted for dispersal and long-term survival, with elevated stress resistance and without feeding.
Identifier: GO:0061065
Parent terms: is a regulation of nematode larval development
Regulates: regulates dauer larval development
Child terms with annotated genes: positive regulation of dauer larval development (12); negative regulation of dauer larval development (21); regulation of dauer entry (19)
Aspect: biological process
Evidence codes: IGI genetic interaction; IMP mutant phenotype

Genes annotated directly (15):
- rund-1 (RUN domain-containing protein): involved in, IMP PMID:24698274
- daf-2 (Insulin-like receptor subunit beta;Protein kinase domain-containing protein;receptor protein-tyrosine kinase): involved in, IMP PMID:1732156
- daf-12 (Nuclear hormone receptor HR3;Nuclear hormone receptor family member daf-12): involved in, IGI with daf-1 PMID:1732156; IGI with daf-4 PMID:1732156; IGI with daf-7 PMID:1732156; IGI with daf-8 PMID:1732156; 2 more
- daf-14 (Smad-related protein daf-14): involved in, IGI with daf-12 PMID:1732156; IMP PMID:1732156; IMP PMID:8893028
- strm-1 (Sterol 4-C-methyltransferase strm-1): involved in, IMP PMID:19531354
- daf-10 (Intraflagellar transport protein 122 homolog): involved in, IGI with daf-25 PMID:21124868
- daf-3 (Smad protein daf-3): involved in, IGI with daf-3, daf-3, daf-25 PMID:21124868
- daf-16 (Forkhead box protein O): involved in, IGI with daf-11 PMID:1732156; IGI with daf-25 PMID:21124868
- daf-11 (Receptor-type guanylate cyclase daf-11;guanylate cyclase): involved in, IGI with daf-12 PMID:1732156; IGI with daf-16 PMID:1732156; IMP PMID:1732156; IMP PMID:21124868
- daf-4 (Cell surface receptor daf-4;Serine/threonine-protein kinase receptor;receptor protein serine/threonine kinase): involved in, IGI with daf-12 PMID:1732156; IMP PMID:1732156
- daf-8 (Smad protein daf-8): involved in, IGI with daf-12 PMID:1732156; IMP PMID:1732156; IMP PMID:8893028
- daf-1 (Cell surface receptor daf-1): involved in, IGI with daf-12 PMID:1732156; IMP PMID:1732156
- daf-7 (Dauer larva development regulatory growth factor daf-7): involved in, IGI with daf-12 PMID:1732156; IMP PMID:1732156; IMP (occurs in ASI) PMID:8893028
- drag-1 (Repulsive guidance molecule B homolog drag-1): involved in, IGI with daf-1 PMID:20534671; IGI with daf-7 PMID:20534671
- daf-25 (Dauer abnormal formation protein 25): involved in, IGI with daf-12 PMID:21124868; IGI with daf-10 PMID:21124868; IGI with daf-16 PMID:21124868; IGI with daf-3, daf-3, daf-3 PMID:21124868

Further genes annotated to more specific terms (30):
- aak-2 (5'-AMP-activated protein kinase catalytic subunit alpha-2)
- che-3 (Cytoplasmic dynein 2 heavy chain 1)
- crh-2 (CREB homolog crh-2)
- daf-18 (Phosphatidylinositol 3,4,5-trisphosphate 3-phosphatase and dual-specificity protein phosphatase daf-18)
- daf-28 (uncharacterized protein)
- daf-37 (G-protein coupled receptor daf-37)
- daf-38 (G-protein coupled receptor daf-38)
- daf-5 (Ski protein homolog)
- daf-6 (SSD domain-containing protein)
- egl-3 (Neuroendocrine convertase 2)
- egl-4 (cGMP-dependent protein kinase;cGMP-dependent protein kinase egl-4)
- fbxl-1 (F-box/LRR-repeat protein fbxl-1)
- gcy-12 (Receptor-type guanylate cyclase gcy-12)
- hsf-1 (Heat shock transcription factor hsf-1)
- ins-18 (INSulin related)
- ins-2 (putative insulin-like peptide beta-type 2)
- ins-3 (putative insulin-like peptide beta-type 3)
- ins-35 (INSulin related)
- ins-4 (putative insulin-like peptide beta-type 1)
- ins-6 (putative insulin-like peptide beta-type 5)
- kpc-1 (Furin-like protease kpc-1)
- lin-29 (C2H2-type domain-containing protein;Zinc finger transcription factor lin-29)
- lin-42 (PAS domain-containing protein;Period protein homolog lin-42)
- osm-3 (Osmotic avoidance abnormal protein 3)
- par-4 (Serine/threonine-protein kinase par-4)
- pqm-1 (Zinc finger transcription factor pqm-1)
- prmt-1 (Protein arginine N-methyltransferase 1)
- ttx-3 (LIM/homeobox protein ttx-3)
- ubh-1 (Ubiquitin carboxyl-terminal hydrolase)
- unc-10 (Rab-3-interacting molecule unc-10)
